Gene list: CACNG8 IDG ionchannel ARCHS4 coexpression
Species: Homo sapiens
Database: Enrichr library ARCHS4 IDG Coexp
Set type: genes whose expression correlates most with the named gene across public RNA-seq samples
Resource: http://amp.pharm.mssm.edu/archs4

Genes (299):
RBFOX3, CELF4, UNC80, NAP1L2, CALB2, TPPP, ANKDD1A, TMEM130, MGAT3, FSD1, NSRP1, ATCAY, KCNQ2, ADGRB2, STX1B, C4orf36, TTBK1, STMN4, CACNG3, ATP8A2, TCEAL2, SLC22A17, NPFFR1, CADM3, SOBP,
SVOP, NDRG4, INSYN1, CTNNA2, PGM5P2, GNAL, CDKL5, KSR2, AP4S1, PALM, DNAJC6, TLCD2, UNC13A, ADAMTSL3, PNMA8A, ZNF793, CNKSR2, KLC1, GYG2P1, KIAA1549L, TCEAL5, HSD11B1L, SCAMP5, ZNF674, KIF5A,
DPF1, GALNT17, MGAT5B, SLC8A2, DIRAS2, NCAM1, GABBR2, FBXO44, AC156455.2, GPR37L1, SRCIN1, PDZD7, AK5, RAB6B, CTNND2, CAMK2A, ENO2, MAST1, CABP1, PACSIN1, C2orf92, SNPH, KCNB1, KIAA1958, ZNF605,
VSNL1, RNFT2, APBA1, TMEM178B, MAGEE1, TMEM145, OPCML, GPR162, GRM5, CHD5, NRXN2, RAPGEF4, BRINP1, PPP2R2C, GNAO1, NTRK3, BRSK2, KIF1A, KALRN, PRRT2, GRIN2A, DISP2, ATP2B3, KCNC2, PKD1L2,
BSN, TYRO3, SEPTIN3, DLG2, SLC17A7, NPTXR, DLGAP3, NSG2, KCNV1, ELAVL3, CTD-2651B20.5, FAM221A, CACNG7, SCN8A, LRTM2, TCEAL6, CEND1, ANK2, OLFM1, CA5A, KIAA0513, MAPT, RIMS2, SNAP91, HECW1,
ARHGEF9, ATP6V0A1, MCF2L2, CA11, RNF157, FAM161A, RP11-307A17.2, SYT1, GABBR1, FRRS1L, AC008565.1, BRSK1, NDN, PAK3, NYAP1, DNM1, MYT1L, CHRM1, NCDN, SLC9A4, KCNJ9, REEP2, MAB21L3, SFXN5, RPL12P28,
CCK, PSD, STXBP1, JPH4, PCDH10, CACNB4, CAMK2N1, CDH22, DOCK3, DOC2A, KIF3C, MAP1A, DIRAS1, SV2B, TTC7B, ENHO, FAM131B, RPH3A, SYP, C2orf81, SHC3, TMEM59L, VAMP2, KCNJ4, TAFA5,
SPIRE2, IRGQ, NRN1, RAB3A, CHN1, ATP1B2, SLC12A5, TTLL7, SYT11, LY6H, SV2A, RPS6KL1, TFAP2B, PRKAR1B, LONRF2, ZNF365, ADCY1, PTPN5, ELMOD1, CASTOR3P, PHYHIP, LMTK3, KCNN1, SYNGR3, DLG4,
ARHGDIG, CALY, FAM163B, RUNDC3A, MAP1B, MT3, FAM228B, KIR3DX1, GRIN1, CDK5R2, NFASC, KIF1B, WFDC1, CNKSR3, SNAP25, XKR4, NMNAT2, ATP2B2, SNCB, SLC35E3, PPP2R2B, DLGAP1, MAP2, SLC6A7, PDZD4,
SCN3B, DPP6, SYN2, JPH3, CYP46A1, GABRB3, SULT4A1, SCN2B, NEGR1, RBFOX1, PHF24, TSLIG3C, GPR137C, BMERB1, RP5-1000K24.2, SLC6A17, PNMA8B, PGBD5, ZNF445, PSD2, SPTBN4, NCS1, MAS1, FAM131A, OPA3,
ARNT2, CAMTA1, MAPK8IP2, CDK5R1, FTO, ZBTB8B, B3GAT1, GNRHR2, ARHGEF4, NAPB, MAP3K9, KCNA2, HPCAL4, SHISA7, FAXC, CAMK2B, KCNT1, APLP1, FAIM2, LHFPL4, LINC02210, SYN1, CREG2, TSPAN7, TMOD2,
CYSLTR1, CACNB3, CASKIN1, SPINK9, CLIP3, DCLK1, UBAP1L, ZNF713, CFAP92, CNDP1, CELF5, KIF5C, GABRA1, SRGAP3, ANKRD36B, SBK1, ATP1A3, ANKS1B, RIMS3, ASPNAT, APC2, RP5-1187M17.10, LINGO1, KIF3A
